microRNA set: KCNC2
Species: Homo sapiens
Database: miEAA, NPInter mature

microRNAs (39):
- hsa-miR-145-3p
- hsa-miR-3189-3p
- hsa-miR-10a-3p
- hsa-miR-424-3p
- hsa-miR-135a-5p
- hsa-miR-204-5p
- hsa-miR-29a-3p
- hsa-miR-761
- hsa-miR-577
- hsa-miR-135b-3p
- hsa-miR-195-3p
- hsa-miR-16-1-3p
- hsa-miR-3180-3p
- hsa-miR-1208
- hsa-miR-141-3p
- hsa-miR-200a-3p
- hsa-miR-4252
- hsa-miR-181a-2-3p
- hsa-miR-214-3p
- hsa-miR-922
- hsa-miR-486-3p
- hsa-miR-15a-3p
- hsa-miR-4291
- hsa-miR-512-3p
- hsa-miR-505-3p
- hsa-miR-493-3p
- hsa-miR-29b-2-5p
- hsa-miR-433-3p
- hsa-miR-211-5p
- hsa-miR-4274
- hsa-miR-497-3p
- hsa-miR-502-3p
- hsa-miR-6838-5p
- hsa-miR-15b-3p
- hsa-miR-3182
- hsa-miR-432-3p
- hsa-miR-29c-3p
- hsa-miR-30b-3p
- hsa-miR-3161
